# negative regulation of dendritic cell differentiation

Organism: Rattus norvegicus
Source: Gene Ontology annotations
Aspect: biological process
Evidence codes: IBA biological aspect of ancestor; ISO sequence orthology

Any process that stops, prevents or reduces the frequency, rate or extent of dendritic cell differentiation.

Genes annotated directly (5):
- Clec12a (C-type lectin domain family 12, member A): involved in, ISO
- RT1-M3-1 (RT1 class Ib, locus M3, gene 1): involved in, ISO
- Tmem176a (transmembrane protein 176A): acts upstream of or within, ISO | involved in, IBA
- Tmem176b (transmembrane protein 176B): acts upstream of or within, ISO | involved in, IBA
- Zbtb46 (zinc finger and BTB domain containing 46): acts upstream of or within, ISO

Identifier: GO:2001199
Parent terms: is a negative regulation of leukocyte differentiation; is a regulation of dendritic cell differentiation
Regulates: negatively regulates dendritic cell differentiation
